# positive regulation of lymphoid progenitor cell differentiation

Organism: Canis lupus familiaris
Source: Gene Ontology annotations
Aspect: biological process
Evidence codes: IEA electronic annotation

Any process that activates or increases the frequency, rate or extent of lymphoid progenitor cell differentiation.

Genes annotated directly (1):
- ZNHIT1 (zinc finger HIT-type containing 1): involved in, IEA

Identifier: GO:1905458
Synonyms: up regulation of lymphoid progenitor cell differentiation; up-regulation of lymphoid progenitor cell differentiation; upregulation of lymphoid progenitor cell differentiation
Parent terms: is a positive regulation of hematopoietic progenitor cell differentiation; is a regulation of lymphoid progenitor cell differentiation
Regulates: positively regulates lymphoid progenitor cell differentiation
